Transcription factor: ZMAT1 (zinc finger matrin-type 1)
Species: Homo sapiens
Database: ChEA3 tissue library, upper GI
Content: genes co-expressed with the factor in samples of this tissue

Co-expressed genes (300):
RLBP1, ST13P21, ARMC12, DNM1P34, CTD-2213F21.1, OR7E104P, TMEM132C, RPS2P4, PPP1R2P4, RP11-228M15.1, RTP4, DDX11L9, RP11-56B16.2, C9, RPS3AP42, RP11-638L3.4, EGFLAM, MYCN, RPS4XP1, CDH19, RANBP6, RPL27AP, NEURL3, TRPC4, GLUD1P3,
TMEM50B, ARHGEF1, TXNDC16, PTPDC1, EXOC8, MYO3A, TIPE3, RBL1, STK11IP, SCN9A, EIF4A1P2, RIMBP3B, TERF1P4, ITM2B, IFT81, ABI2, GOLGA8T, APPL2, MPZ, MCOLN1, PRADC1, RP11-777J24.1, PPOX, AC027612.3, C9orf72,
THUMPD1, BFAR, THAP10, CEACAM4, RP11-490G8.1, RP11-624J6.2, COG5, SMIM5, BTK, SERPINB9, SETP11, SYN3, RP11-122G18.9, CLEC10A, RP11-129H15.4, NPM1P51, OR7E106P, RP5-836E8.1, RPL21P1, SUB1P1, BHMT, RP11-2G17.1, LILRB3, NCF1C, SYT10,
RP11-455G16.1, LIPE, CCL3L3, PIK3CG, RBM43, LY86, SIGLEC12, ST3GAL6, LRRC45, CTNNAL1, LCK, STAT2, COLQ, H3C4, RP11-382A20.3, SASS6, MEGF10, HSPD1P10, HLA-DPB1, KCNQ2, NLRC4, RPL27AP8, TRH, KCNK2, COL20A1,
GRPEL1, PDE6C, MACROH2A1, RP11-809N15.3, GPR108, STAC, OLFML2A, PRAMEF19, DNAJA4, NFAM1, ASIC3, PKIB, CTB-134H23.2, GTPBP2, KCNH5, CYTIP, CCL3, CCL3L1, BSND, FBXO22, AC006014.8, RP11-395C3.1, QTGAL, CTC-287O8.1, IGFLR1,
ADGRF3, ST3GAL5, AC026369.1, CTD-2302E22.1, MED9, PNMA5, KNOP1P5, PRKAB2, IL18RAP, LRRTM4, CMTM8, GLB1, AC083875.2, ADGRG6, PCDHGB6, TM4SF20, GYG2, RP11-613M10.9, OCA2, LPAR6, ASL, COX6CP3, HSPBP1, GGNBP2, AC073464.4,
AC016700.6, RP11-444J21.2, AC009303.3, HDX, ARID1A, ZNF669, SLITRK1, EVI2A, PXDN, RIMBP3, AGGF1P8, ARHGEF6, HMGB1P26, XRCC2, GVQW1, SOWAHD, RP11-791G16.2, MPV17L2, SLC6A4, MRGPRF, TNFSF4, METTL23, CPVL, TFB1M, CCDC127,
HAGHL, RP11-232L2.1, IKZF4, RP11-83A24.1, RP11-63P12.2, RP11-226E21.4, RP11-421N8.1, SEC14L6, AGO3, MCRIP2P1, CASS4, DLX1, EXOSC5, ZBED5, KRT18P27, TECRL, KCNH8, LRRC23, MUC15, HEY2, CTC-448F2.6, TCF4, WDR91, MTCO2P2, CTB-79E8.3,
DPY19L3, EEF1DP7, SLC19A1, NSRP1P1, IGFBP1, ARHGAP15, DSTNP2, DEPP1, GTF2H4, HNRNPA1P42, ARSF, PCMT1, C12orf42, RP11-426L16.10, C1orf105, HIF3A, PRKCB, CTD-2207O23.10, EGLN3, UPK2, PMCHL1, QKI, FAM156A, RP11-569D9.5, RSAD1,
TBCD, EEF1B2P3, LPL, HAMP, RHBDD3, PFKFB1, PDCL3, ODAD2, C3orf49, RNASEH2A, SHOC1, HELT, RP11-366M4.15, ZDHHC14, ASAH1, PARVG, SLC16A9, PCCA, METTL21A, HLA-DQB1, RP11-603J24.7, CDK8, NOS2P3, PMAIP1, ZNF81,
RNF149, OLA1P3, SYTL3, MS4A8, CD300LF, CTD-2666L21.3, RPL9P18, TMIGD1, COL9A2, RNF145, ARID2, PTPRC, PRMT9, LINC03043, C1QTNF9B, RP11-474C8.5, DIP2C-AS1, RP11-416L21.2, TSEN15P1, BRD8, RP5-961K14.2, CACNB2, EDDM3A, PIGPP2, SLC39A8,
TLR8, UCN3, ABI3, KRT18P10, USP6, TTR, AC007326.1, DZANK1, TCF25, EGF, HLA-DMB, NUCB2, IPO9, AC012354.8, RP11-69M1.4, BP-2168N6.3, FGR, KLRG1, ACSL1, BATF3, RP1-161N10.1, SLC38A8, GALNS, GPR83, CNIH3
